Organism: Caenorhabditis elegans
Source: WormBase anatomy annotations

Genes expressed here (1):
- lon-3 (Cuticle collagen lon-3): WBPaper00005272

Structure: hyp7
Postembryonic large hypodermal syncytium
Identifier: WBbt:0004630
Parent terms: is a hyp7 precursor cell
